Organism: Homo sapiens
Source: ChEA3 tissue library, circulatory
Content: genes co-expressed with the factor in samples of this tissue

Co-expressed genes (300):
AOX1 PAMR1 KCND2 TWIST1 CTSK SPTBN4 PNMA8B SPATA20P1 SBSN TNNC2 ADH5 PRKG2 GRIA3 FAIM2 ARNT2 TOPORSLP FBLN2 HSD3B7 CYP19A1 IL36R PCDH18 AIG1 SLC66A3 MEIS3 PRKAG3
ZBTB7C BRINP1 OR5H7P RPTN PPL RP11-756P10.7 KCNK15 RP11-403I13.4 RP11-152F13.10 SERPINB3 IRX1 HAO2 LAMA1 RP11-1236K1.8 SVEP1 TSKS PTGFR DPP4 PKDCC CLEC2A CCDC80 SLC1A7 AC007389.1 OR2A1 CCN5
AC092718.1 SH2D4A ASS1 CYBRD1 FLYWCH1P1 RP11-228G3.1 OR13E1P OR1N1 RP3-354N19.1 RP11-231C18.3 ALDH9A1 FAT3 CLIP4 PDGFRA ADD3 AP000457.2 IL7 CCDC89 LPAR1 SCG2 RP11-757O6.7 IL20RB MSX2 FAM90A6P RP11-432M8.12
CA12 RP11-507K12.1 TP63 KANK2 B4GALT4 GRPEL2P1 HFE RP11-824M15.3 CEMIP UST CDON THBS2 FZD1 WIPI1 OR10G5P KLF8P1 COL6A2 DRD1 GREM2 BOD1P1 MMP27 E2F3P2 OR1H1P URI1 ROR2
ALDH3B1 CTD-2547E10.3 FKBP9 SMYD3 FAM149A LCNL1 ANKRD13A LURAP1L HSPA12A OR13C4 PCBP3 IL1R1 BICC1 SP9 RP11-379P1.4 AC103563.7 OR2M1P QRSL1P2 PHB1P21 CRABP2 PRCD NFASC CDC14B SERPINB4 FRRS1
PTGIS ACOX2 RP11-408E5.6 RP11-118B18.3 SCG5 DNM1P47 HEPH GAS1 CTSLP8 OR13F1 SNX18 NR0B1 SPIN3 INMT RP11-548K12.2 ITGBL1 VDR MXRA8 MEIS3P1 RECK RIMKLBP2 FRMPD4 ELOA3BP DEPTOR BOC
RIMBP3 COL1A2 PRRX1 AC090625.1 TLN2 UBE2Q2P4Y UBE2Q2P5Y RAB3IL1 COPZ2 MAP6 TRIM2 RP11-1H15.1 DDR2 SYNC ZHX3 COL6A3 PDZRN3 HDDC2 CMKLR2 TWIST2 ENPP7P12 CLCA2 STON2 MAN1A1 SLC22A23
AGA CFB APPL2 COL6A1 GPR79P RP11-458D21.5 PDGFRB PSG6 LGR6 RP11-702M1.2 CTSL EPHB3 THY1 TXNDC15 MXRA7 AKT2 POM121L9P PODN OR2B7P PCYOX1 PRR16 SOCS5 MACROH2A2 RNH1 GPR78
MID1IP1 RP11-347H15.1 IGFBP6 ADAMTS2 ENPP2 C1S PRKG1 DIPK1A RDH5 SLC22A15 MDFIC B3GNT9 DPYD RNF112 SLC39A6 OSR1 RP13-619I2.2 NGF ORMDL3 PTK2B YAP1 C1QTNF1 IGKV2OR2-10 ADORA2BP1 THG1L
MDGA1 ZSWIM1 SLC25A15P5 STAMBPL1 RNLS TTC7A RP11-863N1.4 HLCS SERPINF1 STS SHOX2 ZNF558 RP11-638L3.2 LOXL4 OLFML3 MOXD1 RTL3 TPBG ALDH1L2 CHI3L1 GPR176 PDLIM2 EPS8 METRNL ARHGEF40
ADCY3 RAB31 LARP6 CLEC11A VASN DLG5 PKD2 RP11-113A11.3 RP11-439M15.1 LOXL1 CH17-472G23.1 LGALS3BP OLFML1 ELOVL3 OSMR SERINC1 FAS RP11-37O16.8 CFH CARS2 MSC EBF3 MRAS FBN1 SEMA3C
EDA2R DARS1 CDK20 DCAF6 GLIS3 TUSC3 SLC2A10 GREM1 RHBDD1 RP11-382B18.5 SNX33 LIMA1 TIMM8AP1 KCNIP3 CREB3L1 SLC9A9 KCNJ12 TTC8 CLMP RP11-616K22.1 RAD23B FGF7 ADH1A SERAC1 CCDC136

Transcription factor: TBX15 (T-box transcription factor 15)
